TRAPPC1 (Homo sapiens): relations recorded in MSigDB transcription factor motif sets

TRAPPC1 has its expression controlled by CREB1; E4F1; ELK1; ETS1; ETV7; NRF1; SP1.